Organism: Mus musculus
Source: miEAA, GO Annotations indirect mature

microRNAs (41):
- mmu-miR-467f
- mmu-miR-434-3p
- mmu-miR-1933-3p
- mmu-miR-350-3p
- mmu-miR-17-5p
- mmu-miR-694
- mmu-miR-329-3p
- mmu-miR-324-3p
- mmu-miR-3097-3p
- mmu-miR-7a-1-3p
- mmu-miR-712-5p
- mmu-miR-26a-5p
- mmu-miR-384-3p
- mmu-miR-3072-3p
- mmu-miR-674-5p
- mmu-miR-155-5p
- mmu-miR-5101
- mmu-miR-466m-3p
- mmu-miR-1906
- mmu-miR-675-3p
- mmu-miR-297a-5p
- mmu-miR-669f-3p
- mmu-miR-21a-3p
- mmu-miR-377-3p
- mmu-miR-3473d
- mmu-miR-5119
- mmu-miR-342-3p
- mmu-miR-466f-3p
- mmu-miR-126a-5p
- mmu-miR-297b-5p
- mmu-miR-343
- mmu-miR-541-5p
- mmu-miR-297c-5p
- mmu-miR-466o-3p
- mmu-miR-362-3p
- mmu-miR-466i-3p
- mmu-miR-15a-5p
- mmu-miR-27a-5p
- mmu-miR-3067-5p
- mmu-miR-7a-2-3p
- mmu-miR-717

microRNA set: protein complex oligomerization (GO:0051259)
